BCL11A messenger RNA (BCL11A mRNA)
Therapeutic Target Database, clinical trial target

Gene: BCL11A
Synonyms: BCL-11A; B-cell CLL/lymphoma 11A; COUP-TF-interacting protein 1; Ecotropic viral integration site 9 protein homolog; EVI-9; Zinc finger protein 856; BCL-11A; B-cell CLL/lymphoma 11A; COUP-TF-interacting protein 1; Ecotropic viral integration site 9 protein homolog; EVI-9; Zinc finger protein 856
Class: mRNA target
Function: Transcription factor associated with the BAF SWI/SNF chromatin remodeling complex (By similarity). Repressor of fetal hemoglobin (HbF) level. Involved in brain development. May play a role in hematopoiesis. Essential factor in lymphopoiesis required for B-cell formation in fetal liver. May function as a modulator of the transcriptional repression activity of ARP1 (By similarity).

Drugs by highest clinical status
Phase 1: BCL11a shRNA
